Organism: Homo sapiens
Source: Harmonizome dataset HMDB Metabolites of Enzymes
Set type: metabolite
Association: protein-metabolite associations by manual literature curation
Measurement: association by literature curation

Genes (34):
- APOA1 (apolipoprotein A1)
- APOA4 (apolipoprotein A4)
- APOA5 (apolipoprotein A5)
- APOB (apolipoprotein B)
- APOC3 (apolipoprotein C3)
- APOE (apolipoprotein E)
- CD36 (CD36 molecule (CD36 blood group))
- CEL (carboxyl ester lipase)
- CES1 (carboxylesterase 1)
- CETP (cholesteryl ester transfer protein)
- CPT1A (carnitine palmitoyltransferase 1A)
- CPT1B (carnitine palmitoyltransferase 1B)
- CPT2 (carnitine palmitoyltransferase 2)
- DGAT1 (diacylglycerol O-acyltransferase 1)
- DGAT2 (diacylglycerol O-acyltransferase 2)
- LIPA (lipase A, lysosomal acid type)
- LIPC (lipase C, hepatic type)
- LIPE (lipase E, hormone sensitive type)
- LIPF (lipase F, gastric type)
- LIPG (lipase G, endothelial type)
- LPL (lipoprotein lipase)
- MGLL (monoglyceride lipase)
- MOGAT1 (monoacylglycerol O-acyltransferase 1)
- MOGAT2 (monoacylglycerol O-acyltransferase 2)
- MOGAT3 (monoacylglycerol O-acyltransferase 3)
- MTTP (microsomal triglyceride transfer protein)
- P4HB (prolyl 4-hydroxylase subunit beta)
- PLB1 (phospholipase B1)
- PNLIP (pancreatic lipase)
- PNLIPRP1 (pancreatic lipase related protein 1)
- PNLIPRP2 (pancreatic lipase related protein 2 (gene/pseudogene))
- PNPLA3 (patatin like domain 3, 1-acylglycerol-3-phosphate O-acyltransferase)
- PNPLA4 (patatin like domain 4, phospholipase and triacylglycerol lipase)
- SLC27A1 (solute carrier family 27 member 1)

Set: TG(20:2n6/22:4(7Z,10Z,13Z,16Z)/22:2(13Z,16Z))
Link: http://www.hmdb.ca/metabolites/HMDB53540
